Disease: childhood medulloblastoma
Species: Drosophila melanogaster
Database: Alliance of Genome Resources disease annotations
Identifier: DOID:3869
Synonyms: childhood medulloblastomas; pediatric medulloblastoma
Parent terms: is a medulloblastoma
Evidence codes: IEA electronic annotation

Associated genes (1):
- bel (belle): implicated via orthology, IEA based on DED1 (Sce)
